microRNA set: DNA repair
Species: Homo sapiens
Database: miEAA, miRPathDB GO Biological process mature

microRNAs (17):
- hsa-miR-192-5p
- hsa-miR-361-5p
- hsa-miR-182-5p
- hsa-miR-484
- hsa-miR-548at-5p
- hsa-miR-215-5p
- hsa-let-7e-3p
- hsa-miR-149-5p
- hsa-miR-18a-5p
- hsa-miR-543
- hsa-miR-615-3p
- hsa-miR-193b-3p
- hsa-miR-26a-5p
- hsa-miR-100-5p
- hsa-miR-96-5p
- hsa-miR-30a-5p
- hsa-miR-505-3p
